Menopause, Premature
Homo sapiens, Harmonizome dataset HuGE Navigator Gene-Phenotype Associations

Set type: phenotype
Association: gene-phenotype associations by automated GWAS curation
Measurement: genetic association by text-mining

Genes (10):
AMHR2, ESR1, VDR, FMR1, MIR518C, BRSK1, BRCA2, BRCA1, HK3, TGFBR2
